CCDC71 human tf ARCHS4 coexpression
Homo sapiens, Enrichr library ARCHS4 TFs Coexp

Set type: genes whose expression correlates most with the named gene across public RNA-seq samples
Resource: http://amp.pharm.mssm.edu/archs4

Genes (299):
RALY, ANKRD52, KIAA2013, INTS1, DVL1, MOGS, FBRS, POM121, ARHGEF2, SH3BP1, DHX38, WDR1, PBX2, GTF3C1, GNAI2, PPAN-P2RY11, SEPTIN9, FBXW5, RAB5C, WDTC1, MAP2K2, XAB2, MED25, TRAPPC10, ZNF282,
RNF40, TEX261, DAPK3, TAOK2, CLUH, SND1, ZDHHC5, NOC2L, ATP13A1, PACSIN2, MAPKAPK2, NCLN, MTA2, LDB1, TAF6L, ELL, PSKH1, ZC3H7B, IMPDH1, GCN1, SPINDOC, ZNF787, SLC16A3, OGDH, INCENP,
CNOT3, MAML1, MYO9B, GNB2, ACIN1, EIF3B, PFKL, ZNF777, PCNX3, ZNF598, ESRRA, LEMD2, FZR1, MED12, ERF, ARFGAP1, DUS1L, NACC1, ISY1-RAB43, FURIN, TLN1, TGFB1, HIRA, SBNO2, RELA,
MYH9, WDR81, HNRNPL, UBE2M, PES1, STK40, SART1, ANAPC2, MAN2B1, UBA1, SENP3, CTDP1, EHBP1L1, NOP53, BTBD2, TRIM28, VARS1, SRRT, PXN, P4HB, ABCC1, ELK1, CLPTM1, DDX54, DHX37,
EIF3G, ESYT1, DNM2, ATAD3A, TPD52L2, AP5Z1, LMNB2, NEURL4, KDM5C, FBXL19, RAPGEF1, PRPF19, PTBP1, STK11, ARHGEF18, ARHGDIA, SCRIB, FLNA, EDC4, APH1A, RNPEP, REXO1, TRAF7, E2F4, LAMP1,
PKM, SEC61A1, GRK6, NIBAN2, CHMP4B, UBTF, CTDSP1, ABL1, NFKB2, HDGF, KHNYN, EML3, RNPEPL1, CALR, DHX34, ZNF865, DAZAP1, PLEKHM2, PKN1, IRF2BP1, INO80E, CAPN1, CARM1, RCC1L, LRP10,
LMF2, TFE3, PLCB3, LASP1, GATAD2A, FHOD1, RAB1B, RAD23B, ALYREF, SUPT6H, CHTF8, LMNB1, ANXA11, TBC1D9B, CORO1B, OGFR, USP5, NUCB1, CHERP, PSMD3, TYK2, HMGXB3, ATXN7L3, MAP3K11, PPP1R18,
SMARCD2, CENPB, DLST, CAPZB, SF1, PIEZO1, SCAF1, PRPF8, ZBTB22, RPS6KA4, BAG6, TNIP1, PTPA, TWF2, RAB43, DCAF15, AKT1S1, HNRNPUL1, SDF4, EHD1, RPS6KA1, MSN, ZNF646, VPS51, RAB35,
NOP9, USP19, SLC39A7, GRN, ZBTB12, ZNF768, USF2, EFHD2, MAZ, SNRNP70, MYBBP1A, CPTP, CCAR2, TRIM25, PPP1R9B, SLC4A2, PNPLA6, RABL6, AXIN1, SRF, PTPN23, BLTP2, CAPNS1, TICAM1, NDST1,
TMEM250, SEC16A, CDC37, REPIN1, CSNK1G2, SYMPK, TKT, KLF16, GANAB, UPF1, HNRNPUL2-BSCL2, ANXA6, UBE2Z, IPO4, ZBTB7B, NELFB, LRFN4, PRKCSH, THOP1, VASP, EIF4G1, RAVER1, FLII, SH3BP5L, ERGIC1,
CANT1, SCYL1, MGAT4B, EEF2, INPPL1, TSPAN17, DDX23, SETD1A, SBF1, POLG, XPO6, CTDNEP1, STRN4, NDOR1, PPP1R12C, ABCD1, CMTR1, RPTOR, BAX, CLCN7, GRINA, SMG5, MAP7D1, TNFRSF1A, BOP1,
CPSF7, MGAT1, AP5B1, CSK, IRAK1, EMD, TMEM259, ADAM15, KHSRP, PTGES2, BSG, ARAP1, PPP6R1, NLRX1, AP1B1, SZRD1, PRRC2A, YKT6, ZYX, GRK2, PPP1R14B, ATXN2L, AKT1, WDR6
